Organism: Caenorhabditis elegans
Source: Alliance of Genome Resources disease annotations
Evidence codes: IEA electronic annotation

Associated genes (1):
- nars-2 (Aminoacyl-transfer RNA synthetases class-II family profile domain-containing protein): implicated via orthology, IEA based on NARS2 (Hsa)

Disease: autosomal recessive nonsyndromic deafness 94
An autosomal recessive nonsyndromic deafness characterized by prelingual profound sensorineural hearing loss that has material basis in homozygous or compound heterozygous mutation in the NARS2 gene on chromosome 11q14.1.
Identifier: DOID:0111641
Synonyms: autosomal recessive deafness 94; DFNB94; HEARING LOSS, AUTOSOMAL RECESSIVE 94
Parent terms: is a autosomal recessive nonsyndromic deafness
